iron-sulfur cluster export from the mitochondrion
Sus scrofa, Gene Ontology annotations

The directed movement of iron sulfur clusters from inside the mitochondrion into the cytosol by crossing the inner mitochondrial membrane.

Identifier: GO:0140466
Parent terms: is a iron-sulfur cluster transmembrane transport
Aspect: biological process
Evidence codes: IEA electronic annotation

Genes annotated directly (1):
- ABCB7 (ATP binding cassette subfamily B member 7): involved in, IEA
